GSTP1
Homo sapiens, Harmonizome dataset Pathway Commons Protein-Protein Interactions

glutathione S-transferase pi 1. Glutathione S-transferases (GSTs) are a family of enzymes that play an important role in detoxification by catalyzing the conjugation of many hydrophobic and electrophilic compounds with reduced glutathione. Based on their biochemical, immunologic, and structural properties, the soluble GSTs are categorized into 4 main classes: alpha, mu, pi, and theta. This GST family member is a polymorphic gene encoding active, functionally different GSTP1 variant proteins that are thought to function in xenobiotic metabolism and play a role in susceptibility to cancer, and other diseases. [provided by RefSeq, Jul 2008] (NCBI Entrez Gene Database, 2950)

Link: http://www.ncbi.nlm.nih.gov/gene/2950
Set type: interacting protein
Association: protein-protein associations from low-throughput or high-throughput protein-protein interaction data
Measurement: association by data aggregation

Genes (1428):
CPSF1, RPS3A, HNRNPA2B1, RBM3, CARM1, TF, MYL4, AKAP9, TUBA1C, S100A16, PCM1, MCCC2, NCOR1, GRWD1, EPN1, HSPA1L, CNOT1, LYPLA2, STBD1, ATP1A2, MRPS22, DLAT, KEAP1, HNRNPAB, SERPINB13,
FOXK2, CKB, MDN1, RACGAP1, RPS27, DPF2, IQGAP2, PSMA1, GMPS, RPTN, PPIB, SCAF1, HSPA4, ALDH3A2, EXOSC9, HSPH1, KRT3, PAFAH1B3, MRPL43, GARS1, TAOK2, NUP155, MAPK8, RPL12, RACK1,
PUM1, MAP1LC3B, PFDN2, SRP19, RPL30, VCP, CDK2, SAR1B, HMGA1, PTPRH, MPRIP, UACA, ATG16L1, ACTB, ETF1, TMSB4X, AGR2, MRPS14, SRRM2, MAP3K5, IGF2R, STAP2, MAP7D1, YTHDF2, NXF1,
GP1BB, PGAM2, IGKV1-5, H2AZ2, YWHAE, RPS6, YWHAG, PTGDS, ARF5, RAB35, SHC1, KRT17, IARS1, NEXN, RPL24, TRIM33, CFL1, XRCC6, SOS1, SLC2A1, DDX41, H1-5, LENG1, NIPSNAP1, RAB2A,
EIF3A, EBNA1BP2, MRPS11, SEC31A, EEF1A2, GRB2, ITGA5, DDX27, DYNC1LI1, ALDH1B1, RPL27A, SLC25A5, LONP1, MYH9, S100A11, GNB1L, ACTN1, HK2, H4C6, SQSTM1, SEC23A, SARS1, CHD4, RAVER1, PHB1,
CAPRIN1, RPS16, PPP2R2B, ANKRD17, STAT5B, RBM12B, IQCB1, ZNF638, GFAP, POLR1A, WDR41, RPS8, CIRBP, TMC1, XPO1, ATG3, SYNPO, YTHDC2, CDC42, ITSN2, GGH, PRKCI, PSMB5, DNAJA1, LMNB1,
PGAM1, SLIRP, KRT1, TTLL12, CHAF1A, PMS2, GTPBP4, TNPO1, HNRNPUL1, CKAP4, UCK2, PRDX6, DHX8, ACAT1, HNRNPM, ANXA4, CEP55, AZGP1, TFAM, RPL5, PDIA4, NDUFA2, FLG2, RAPGEFL1, SRSF2,
RPL34, HSPA9, YBX3, RTCB, H2BC9, FLII, MAP1LC3A, LIN7A, TPRG1L, EIF4A1, FLNB, LDHB, RPL6, PRDX5, RANBP2, HOXC8, DSG1, MAP1B, LUC7L2, FARSB, TRIM23, NME1, SART3, SEC23B, IER3IP1,
GTF2B, CYP2C8, OAT, CS, PFN2, SLC16A1, ANP32B, CCT2, DOK1, RPS7, GABARAP, UQCRC1, LDHA, LYPLA1, SNU13, FSCN1, RPL10, PIN1, DDX5, DDX6, ARPC1A, NAA15, SRSF3, RBM4, SRRT,
GSTK1, RSL1D1, ITGA2, ESYT1, DNAJB1, KRT6B, CUL2, RBM15B, LLGL1, RASSF1, RRP1, RFC1, RAB5C, IST1, CLINT1, LGALS7B, S100A2, PDHA1, NUDT16L1, PPP1CC, NME2, PSMB1, HSPA4L, PPP1R12A, PABPC4,
RPL23, TXNDC5, CCDC59, PSMD12, INPPL1, MYH10, UQCRC2, CDC5L, PSMC4, STOM, UBE2L3, PPIH, RPL19, RPS25, RAB11FIP5, COASY, FASN, RPS2, UBC, ATP5F1A, SNRNP27, AP2S1, TNPO2, SCRIB, VAMP8,
CDK4, STMN1, SMARCA4, CALML5, HSPA1B, AP2M1, SERBP1, LGALS4, PPA1, KRT10, HNRNPDL, ZNF768, ATP1A1, ATP5PO, RAI14, BET1, SCIN, TOPBP1, EIF4G1, GPI, SERPINB3, BCL2L2-PABPN1, SMARCA5, PRPF38B, TCP1,
KRT8, SHMT2, HSPA6, DYNLL2, SRSF7, HLA-B, PSMC3, HNRNPA3, MTHFD1, UBAP2L, NUCLEOLIN, RAB39A, TPM3, U2AF1, CBL, CLTA, ARPC2, CD59, PPP1R9B, KRT7, PPP2R1A, PSMD11, CNOT12, DDX39B, ASH2L,
VTN, PHF5A, SRP14, CPAP, RAB1A, PTBP3, HAT1, RAC3, SEC61A1, ELP6, DSC2, PSMA6, PCBD1, GPC6, ATP2A2, MSH6, SSBP1, SF3B4, CACYBP, PDLIM7, CPSF7, CHMP2A, SSRP1, MARK2, TUBB6,
PABPN1, CLTCL1, HBA2, EEF1D, RPL36, LMO7, ALB, DARS1, HSPA7, IRGQ, ACADVL, ATP6V1G2, PACS1, NOC3L, TRA2A, LSM2, RBM15, RASSF5, PPIF, MPP2, RPL17, DYNC1H1, ILF2, TPM1, COA6,
TOMM34, LSM14A, CTNNB1, CYCS, IQGAP1, NDFIP2, ABCE1, GPC4, NOP2, RNMT, CDK1, YWHAB, EIF4H, TMOD3, GABARAPL2, KPNB1, TNRC6C, PRKAA1, PRDX4, ACTN4, PDHB, COPS5, HSD17B3, PCMT1, MACROH2A1,
RPL18A, HADHB, SNRPC, HK1, IGF2BP2, SERPINB2, IQSEC1, SNRPB, GYS1, NT5C3B, TXN2, ANKFY1, ECH1, RPS4X, DNMT1, CD2AP, ACER3, ERLIN1, LARS1, ANXA7, CCT8, MED8, NUP210, ACTG2, LRRFIP2,
PHB2, RAD23B, KYAT3, CSNK2B, ZYX, DYNLL1, XPO5, ATP5F1B, YKT6, ACTG1, LGALS1, CANX, H2BC21, POF1B, MAP1S, BUB3, MZT2B, CHCHD3, RAP2B, PPIA, SNAP29, PDCD6, CTNND1, MOV10, CIZ1,
PICALM, CELF2, MTAP, TCERG1, RPS20, MAPK14, EXOSC2, MSN, SAFB2, GMPPA, RPL15, NDUFS3, MAPK1, RPL31, EIF5A, PRPF8, PFN1, EIF3L, KHSRP, CBLB, MEMO1, PCNA, HUWE1, KIDINS220, PHGDH,
KRT9, ZC3H4, RPL14, GMDS, EIF3C, RPS23, ANKHD1, ALDH9A1, RABAC1, ABHD16A, TRIM41, RAB3GAP2, MMP2, SPECC1L, GTF2I, G3BP1, SRSF11, NEFM, CAMSAP3, UPF2, PNO1, ATP5ME, HNRNPH1, RPS19BP1, CLIC1,
FBL, CYP4Z2P, STIP1, EXOSC10, EIF3D, ABL1, PPP2CA, BLVRB, RPLP1, NUP188, CCT3, TRIM21, RPL38, VAPA, KRT4, BCKDHA, RBBP6, TUBA3C, MAP7D2, NAP1L4, RFC4, RNPC3, DHX9, CBX3, SVIL,
SKA3, RALY, ARL8B, IGF2BP3, COLGALT1, MSANTD4, EEF1A1, GALK1, TUBB1, CCAR1, SDHB, H1-4, ITGA4, CALU, SSB, SYK, RPL32, WDR11, SSR4, CSNK1A1, PSMD9, UBA52, H3C2, PUF60, NEDD8,
MYO1B, IRS4, AGL, HTRA1, RPS9, NUDT1, SFXN1, GCN1, ARPC3, DDX18, DDX42, TIMM44, KRT35, SAFB, NEK1, EEF1G, PTPN11, NSUN2, ATP5MG, SF1, DHX30, HMGB1, AP3B1, PLOD3, IGKC,
DCD, RPS18, TTBK2, RPS21, AGO3, KRT24, HBG1, PSMA4, RAB23, WDR1, WDR45B, DAP3, GMFB, RPSA, IGHG2, PTPN1, GLO1, RPL7L1, MAPRE1, GTSE1, SEC24C, PRKDC, PURA, SRSF5, PRMT1,
CHMP4B, RPL10A, ANXA6, PAIP2, WDR36, DHX36, QPCT, ARCN1, KRT13, NDRG1, HP1BP3, PCBP1, HMMR, PRDX3, GTF3C3, ZC3HAV1L, NCOA5, PCBP2, AIFM1, COPB1, JUP, DNAJC7, ATP2A3, PALM2AKAP2, ASNS,
PTGES3, FUS, BCLAF1, SERPINE1, ALYREF, SF3B5, RPL22, PIP, FCGBP, TOP2A, AFDN, EPS15, CSTA, AHCY, ATG4A, HMGB2, UBE2NL, RBM39, TRIP11, TUBA1A, VARS1, PSMB2, ERO1A, RPS24, LARP1,
RUVBL1, DOCK7, CUTA, RAC1, COPA, PPP6R3, YES1, PNP, FAU, RAB7A, S100A9, PRPF39, PLRG1, KRT18, KRT78, SNRNP70, EEF2, ESD, RPL3, ACSM3, DDOST, CUL3, KRT33B, RAP1B, CCT4,
SACK1D, AHSA1, TMED10, ZNF326, FLCN, PRDX2, UBB, ATAD3A, ADAMTSL4, RFC5, SEC61B, ZCCHC8, DSP, SMARCB1, SFPQ, SRP9, EXOC3, STRBP, NTPCR, EPRS1, ANK2, AGFG1, LIMA1, PSPC1, RPL7,
APOE, RAB11A, PFKL, ACTR3, TNRC6B, RBM4B, CTSA, RPL35, COXFA4, DECR1, IGHM, TRIM28, PWP1, ABCC3, CAPZA1, PDE4DIP, LGMN, PRKAG1, SEPTIN7, TAGLN2, ATG4B, PABPC1, KCNH2, TACSTD2, SNRPA,
GLRX3, TARDBP, TMX1, RUVBL2, ALDOC, ARF1, RARS1, NONO, CALM1, LRRC47, DDX17, PYGL, NCOA7, FNIP1, TUBB2A, AK2, DRG1, HNRNPCL1, PSMB6, DOK7, NUP214, PEBP1, DDX1, PSMD2, BASP1,
HSPD1, RPRD1A, HSDL2, RPS14, DSG4, SLC3A2, SDCBP, RAB15, PSMD3, AGO1, BSG, KRT71, TP53, PTPN23, NSMAF, AHNAK, RPL35A, NME2P1, ASF1A, SNRPD3, ACTA2, HSP90B1, NIF3L1, HBE1, TPR,
RTN4, WDR62, RTRAF, PGAM5, HNRNPL, MAP1A, TENM3, MAP4, TUBB3, SEC16A, TPI1, PTP4A2, KRT6C, PPP3CB, VTA1, SERPINB4, ITGB1, RBFOX2, MCM7, MAZ, SNRPF, ANXA1, GSTM1, HBZ, VDAC3,
DST, FTSJ3, RPL10L, HNRNPA0, CTSD, HSD17B4, SLC25A3, TTN, NCBP1, CNN3, HIP1R, WDR77, SLC25A12, IGF2BP1, UBE2M, FYCO1, MKI67, SMARCC1, ATG7, KRT5, RPS3, PDIA3, GSN, ACP1, STK4,
MED30, ABLIM3, CAPN5, AAK1, LYAR, RPL4, NAP1L1, SRPX, CBS, NPM1, RNPS1, NAT10, SMARCC2, DDX21, EIF5A2, CSE1L, GNL3L, H1-3, MDM2, RFC2, CYC1, TEX10, LMNA, MACROD1, VSIG8,
HSPB1, RPS28, RRBP1, ERP29, RDX, DAPK3, HACD3, SNRPE, AKR7A2, TUFM, PARP12, TGM2, ERH, ARL2, HSP90AB1, LRPPRC, C8orf33, RANBP1, MYO18A, FAM91A1, MYH14, DHX57, H2BC13, ABLIM1, GAPDH,
CBR3, MYCBP2, TBC1D15, RPL27, PYCR1, RPLP2, KLHL12, BCAS2, MYBBP1A, HNRNPC, GANAB, WBP2, CCT5, SEC24A, U2AF2, TARS1, PDCD6IP, EIF3E, HNRNPA1, HNRNPH2, YARS1, KARS1, SRSF6, EEF1E1, EXOSC4,
IPO7, XRN2, PEF1, SPTBN1, TAF15, DNAJC9, SNX3, EPS15L1, ELAVL1, RPS10, CDSN, EFTUD2, RPN1, EIF2S1, TXN, POFUT2, GM2A, HSP90AB2P, SRSF1, EIF2A, TUBB, PLS3, THOC2, COX5B, PSMC5,
RAB8B, NDUFS1, RPL21, ZER1, H1-10, SRSF4, SYNCRIP, SAMHD1, KPNA2, UBR4, WDFY3, YIPF1, PLEC, SLC25A13, MSX1, FN1, GATAD2A, CCT6A, IPO5, EEF1B2, AP2B1, MCM6, MRTO4, PKP1, WDR48,
CRKL, SRM, ESS2, RCN2, F7, PDCD10, HIKESHI, MIF, FH, TEFM, ARG1, KRT82, HNRNPU, SH3GLB1, QKI, CFL2, CTSH, SMCHD1, HIP1, LANCL1, PRRC2C, CD44, GART, H2AC4, EIF2AK2,
COL1A1, SRSF9, PRKCA, AIMP2, KRT27, CTTN, DUT, CTSB, SLK, COA5, DLD, HSP90AA1, POLR2E, RPL26L1, VCL, SNRNP200, CALR, XPNPEP3, RPL8, SET, RBM34, RPS15A, PRKCH, PRH2, TIMM50,
FOXK1, SF3A1, HSD17B10, AP2A1, FIP1L1, NOM1, ACTR2, FIS1, PRKAR2A, CAB39L, VDAC1, H2AC19, MTPN, DDX47, MCM2, AAMP, FLG, ARF4, TMPO, MBNL1, ASS1, TMEM160, PRMT5, HNRNPD, LTV1,
MAT2A, THRAP3, SFN, NQO1, RPS26, GUCY2F, BCL7C, MYL6, KBTBD6, NFKB1, S100A8, DLST, BYSL, TECR, MARS1, ARPC4, ZMAT5, RPF2, AKAP11, ITGB4, EIF4G2, RPL23A, XRCC5, SLC25A6, MYO6,
RCBTB1, NUDC, PRDX1, GSTM3, FBXO32, EXOSC3, VASP, ZNF207, VDAC2, CDC23, UGDH, FANCC, APMAP, CPOX, PRPF19, S100A7, EMD, NUP93, SPECC1, MAP2K6, VAV3, GIPC1, IGHG1, AHSG, PDIA6,
RBM22, BEND5, PIK3R2, TIMM9, HSPE1, MRPL19, IMMT, QARS, FLOT1, NUP205, H1-2, BOLA2, S100A10, MCM3, CSNK2A2, ENO1, PPT1, P4HB, DNAJC10, YBX1, RPL28, APOBEC3B, SRSF10, RPS13, PRPF6,
KRT16, TUBB4B, SF3B3, TIA1, MAP3K1, PLOD1, RRS1, GOLGA7, RPS17, SEC24B, CLASP1, PPIL1, SQOR, MYO3B, VPS51, G3BP2, HEY1, AGO2, RBBP7, EIF3I, TGM3, ANXA3, HNRNPK, DBN1, FUBP3,
RO60, RAB14, UTP18, PTBP1, TRAF2, PRKCZ, ILF3, CPSF6, CORO1B, KRT14, MACF1, NUP50, KRT31, RHOC, AARS1, TFCP2, STON2, PAWR, MDH2, KIF2C, PES1, ACTR1A, CCT7, HBG2, PARVA,
FTO, TFRC, H3-4, RPS5, ACACA, DHX15, C1QBP, MYO1C, ENO2, ALDH18A1, RAB33B, RAC2, RPLP0, PMVK, GLS, SIRT7, MUC2, MARCKS, TRAP1, MYDGF, TOP1, GNAI3, KHDRBS1, ISG15, GABARAPL1,
ARPC5, UBL5, APRT, GAR1, PSMA7, PI4KA, EDC4, RER1, RCC2, ARAF, SEPTIN9, RPS11, TSLIG3A, MCM5, SNRPG, MCM4, TIAL1, NIPSNAP2, NUDT21, AKAP1, UPF1, YWHAQ, DHX16, RAE1, PRPF3,
TPM2, NUP88, ALDOA, BACH1, GLA, HPRT1, CAD, EGFR, TLN1, MYO1A, PPID, SF3B1, CHTOP, UNC80, PRPF31, AMPD1, SERPINF1, RBBP4, RPL18, POLR2A, HNRNPUL2, KLF16, MLH1, SERPINH1, UBA5,
SRI, FLNC, VPS35, NAA38, THOC6, NEK9, CAP1, GNL3, STRAP, CAPZB, ATP5F1C, PPP3CA, STK3, DIAPH1, H1-0, LRRC15, MRPS23, NIP7, NBR1, CCM2L, ACADM, PSME3, SLC25A23, RCC1, HEATR1,
MATR3, KRT76, RPS19, RBM28, HSPA8, LSM3, SMU1, DKC1, IMPDH2, BCAP31, FLNA, SNRPD2, CAT, SHMT1, KRT6A, VAT1, HERC2, ANAPC10, SCAP, PLPP2, SNRPA1, NEDD4, YLPM1, RPL7A, CSTB,
U2SURP, HSPA5, HYOU1, ACTBL2, DDX24, TGM1, ACTC1, LETM2, DENND3, EIF4E, PDCD7, BRIX1, GYG1, PRC1, BAG4, DDX3X, YWHAZ, EIF6, VCAM1, NKRF, GRPEL1, DGAT2L7P, GRSF1, KRT19, RAB10,
SPTAN1, TERF2, PAICS, PRPH, HOXC9, SLC25A4, ANXA2, HOXB9, VAV2, EZR, KRT80, KRT75, NOP56, EIF3K, RPL13, RPL37A, KRT85, ANXA5, PSMA5, DNAAF4, FLYWCH1, WDR5, ARL1, RBMX, SDHA,
SMC1A, NACA, TSR1, PKM, HNRNPF, DAZAP1, PSMC6, CUL9, DDX20, DNM2, VIM, SUMO4, CAPN1, TPM4, RAN, RPL11, ATXN2L, LRRC59, FUBP1, TFG, ALDH2, SELENBP1, CLTC, CBR1, NCF4,
EPPK1, F8, CNBP, UBD, PSMD13, RPA1, DIMT1, TTC9C, TUBA4A, RBMXL2, TRIM45, GLUD2, RPL26, LGALS3BP, PDXK, ZNF510, NDUFS8, EPDR1, LUZP1, DNAJA2, FKBP4, MTHFD1L, HNRNPH3, RBM14, SNRNP35,
FERMT3, MTREX, CSNK2A1, PGK1, GNB2, LIG4, SUPT16H, PFKP, HADHA, SND1, EWSR1, CTPS1, ATF2, CORO1C, PSMA3, PTN, DES, SNRPD1, RAB2B, TYMS, EIF3B, HNRNPR, C1orf35, HOXA9, TBC1D2B,
KRT2, TUBA1B, PPP1CA, TAGLN, C18orf32, ACO2, EIF4A3, NAPA, PPP1CB, IL20RA, PARP1, DDB1, ANAPC1, RPL13A, HSP90AA2P, CAPNS1, CAMK2D, RANBP6, TSR2, EXOSC1, S100A6, TUT4, PRKAR1A, YAE1, ACOX1,
ITPR3, KRT77, MYL12A
